histone H3K18 acetyltransferase activity
Canis lupus familiaris, Gene Ontology annotations

Catalysis of the reaction: acetyl-CoA + histone H3 L-lysine (position 18) = CoA + histone H3 N6-acetyl-L-lysine (position 18).

Identifier: GO:0043993
Synonyms: histone acetylase activity (H3-K18 specific); histone acetyltransferase activity (H3-K18 specific); histone H3-K18 acetyltransferase activity; histone lysine N-acetyltransferase activity (H3-K18 specific)
Parent terms: is a histone H3 acetyltransferase activity
Aspect: molecular function
Evidence codes: IEA electronic annotation

Genes annotated directly (2):
- CREBBP (CREB binding protein): enables, IEA
- EP300 (E1A binding protein p300): enables, IEA
